Pathway: Fructose and Mannose Degradation
Species: Rattus norvegicus
Database: SMPDB, Enrichment Map gene sets
Identifier: SMP0087296
Note: members projected from human orthologs

Genes (13):
- Akr1b1 (aldo-keto reductase family 1 member B1)
- Aldoa (aldolase, fructose-bisphosphate A)
- Fbp1 (fructose-bisphosphatase 1)
- Gmds (GDP-mannose 4, 6-dehydratase)
- Gmppa (GDP-mannose pyrophosphorylase A)
- Khk (ketohexokinase)
- Mpi (mannose phosphate isomerase)
- Pfkfb1 (6-phosphofructo-2-kinase/fructose-2,6-biphosphatase 1)
- Pfkl (phosphofructokinase, liver type)
- Pmm1 (phosphomannomutase 1)
- Sord (sorbitol dehydrogenase)
- Tpi1l2 (triosephosphate isomerase 1 like 2)
- Uxs1 (UDP-glucuronate decarboxylase 1)
